# r4 part of trigeminal sensory column

Organism: Mus musculus (genes given as human orthologs)
Source: Harmonizome dataset Allen Brain Atlas Adult Mouse Brain Tissue Gene Expression Profiles
Set type: tissue
Association: gene-tissue associations by differential expression of gene across tissues
Measurement: gene expression by in situ hybridization

High expression (350):
SEC13, CYB5R2, PGLS, CPLANE2, RENBP, SPDYA, PHF6, GTPBP3, GLRX, FBLN7, CHAT, ZMYM1, P2RY2, BRICD5, CEP290, TREX2, KCNQ4, PIGO, FERMT3, PEDS1, DIS3, PHOX2B, COPS9, RECQL, TMEM81,
MUC5B, SFTPC, BEST2, TRADD, DSC1, EP400, ABCB9, NDUFS6, ADAMTSL3, CCDC85B, CMPK2, ZGRF1, ASB13, TFPI2, MIEN1, SLA2, POMT1, PLCD4, TTLL1, ADAM23, LMTK1, BLVRA, HDX, ORC1, FCHSD2,
CELSR2, MSANTD1, SURF2, ERAL1, NAALAD2, PCDHGB5, CGRRF1, SDF2, RRP36, TMEM86B, ECSCR, MTREX, PIGH, NFS1, PPIG, CDX4, PPL, ZC3HC1, N4BP2, PMS2, HSPB2, CDC25A, TTI2, ZNF654, TGFBRAP1,
JMY, TSEN15, LRRC61, HCCS, SKP1, JAKMIP2, POC5, COQ10A, TAF6L, KLHL6, CFAP53, GMPR, ITGA9, MRPL47, SAXO6, ASAH2, TPRA1, AP1M1, GPN1, TEX30, S1PR2, TYW2, PARVA, LSM3, RRN3,
VIPR2, ERI2, MYDGF, MS4A5, C6orf47, TMEM207, PLGRKT, SLC45A4, EML4, SEC14L4, NSD1, WDR7, GPR107, ASXL2, C1orf159, SCAMP1, HMGXB4, UFM1, THEM6, PFN3, ACTB, CST9L, PHOSPHO1, EPC2, LZTS2,
NACC2, SYNCRIP, SCRN2, ARHGAP9, MED28, EIF2AK1, ACAD11, GLIS2, PAQR9, RASIP1, C19orf25, ZNF566, PTCD2, PRCP, SIGLEC1, TNK2, LMOD2, TMEM25, SENP5, KLHL40, CPVL, GEMIN8, SIMC1, EIF1AD, KLF8,
RBAK, MRPS2, LIN28A, SKA2, MEGF11, RAMAC, ANKRD16, TMEM102, PIGZ, MYH4, PGS1, DHX38, MISP, CLEC4A, SLC38A9, C1orf216, PI4K2A, C3orf62, TLR7, RABGEF1, ZZZ3, SERPINE1, NECTIN4, GEMIN7, RNASEH2C,
LYSMD2, ORC5, NEK4, RAD1, MAFB, CHD6, KNOP1, MUCL3, APMAP, SPRTN, PC, EMID1, NOL9, DDX59, SF3B4, PKN3, ERMP1, HGSNAT, FTSJ1, RUVBL2, MTHFD1L, FBXO40, TMEM87A, FAM120B, XPO4,
MEP1B, CEP250, SCRT1, BPIFC, SLC27A2, ITGA2, LRP12, PROSER1, ESYT1, SVIP, TSC22D2, ACSL6, LSG1, GPAA1, BET1L, MRPL46, HAPLN4, ZNF449, SPR, RADX, ZDHHC3, GPC2, AOC2, OSBPL6, CSNK2B,
ARB2A, UBR1, RPGRIP1L, FLYWCH1, CFAP96, ZNF502, CENPL, MED4, COX11, LRIG2, PAX8, NDUFA9, KHK, PDE6D, ZMAT1, MOB2, AARS1, ECI2, TMEM132C, PSTK, DNAJC18, PPP2R5E, RILP, TMEM238, SAP30L,
DQX1, MTF2, PTCD3, LRP3, SMIM19, OSCP1, AMER1, CRYGN, MRPL20, B3GALT5, GPR137, SNRNP25, CD109, IHH, NOL12, TSEN2, CSTPP1, RNF208, KRT13, CACNG2, ZNF454, QTRT2, SAMD4A, YEATS2, TAL2,
EPB41L3, LYSMD1, OR13G1, POLG2, CGNL1, TCAIM, KRT25, ATP6V1B1, ATP23, PRIMPOL, CENPU, DCAF10, SMAD6, TOMM34, GLUD1, CCDC110, INO80D, TMEM216, GEN1, TATDN1, MTA3, RFK, LYPD6B, NUDT5, LMNTD2,
HAS3, POLRMT, HTRA4, MOGS, GALK2, IVD, GPR18, UBE2R2, HAPLN1, TBC1D31, RBM12, EAF1, OR4C3, CARD9, KCNA1, TICRR, SARM1, DMRT3, P2RX6, ATP5MF, PTHLH, DIAPH1, GANC, BFAR, MUTYH,
SLC9A7, S100G, EPM2A, ASPNAT, FNTA, ENTPD7, PIP4K2A, NHERF2, COLEC10, ST3GAL6, NAP1L2, ACTBL2, MAP3K13, MRGPRF, PRMT9, TMEM126B, NUP54, C5orf47, SCN1A, CTSE, PEX5L, MARCHF5, SCN4B, VSX1, F10

Low expression (330):
LCN6 PCDHGA6 FANCB STOML3 POU5F1 NFKBIL1 STXBP2 FAM181B TMEM179B DEFB116 GZMA LOC100129924 GLDC SAP30BP IFI44L COL8A1 OR10C1 LCN10 TBC1D21 TOM1 DUSP2 TPM3 TMEM95 SLC66A2 SUCLG2
LRRIQ4 VWA3A PGK2 KLRB1 CCDC175 CDON STEAP3 COL8A2 CLEC18B NEUROG2 C1QTNF2 DNAH2 MSX1 RGL3 HSPA12B FXYD1 ZDHHC11 TNFSF4 TMEM164 PBXIP1 THEMIS NOS3 PPIE FCER1G CCDC71L
NLRP12 TDP1 CBX7 EPOR SURF6 VAX1 CDC42EP4 OSGEP TXN2 SLC14A2 PCCA HOXB1 CSF2RA CIMIP6 NEMP2 OR2T6 TMEM200A PRRC1 FOS DRD1 TIPE1 OPN3 CBY1 CLDN4 GLCE
SMAD2 SLC1A5 PRR14 ADAMTS8 SMC1B INS BTNL2 C10orf53 ITGA1 SLC46A2 TREM1 NEK8 NT5DC3 ZNF354A BEX4 CYP4F12 IFNE CCND1 LAX1 SERGEF FER1L5 PPIC TNFRSF8 UBE2Z MCFD2
ZNF551 TMEM236 CFAP44 GPR161 ACKR2 UNC5D TMEM107 SLC2A13 RGS8 DNAI3 FANCL AP5B1 FBXW4 FBXL16 MAJIN ADAM10 DXO CD19 TAF6 TCFL5 TPH2 IGSF8 SESTD1 NPFF MN1
WDR64 TMEM168 OSBPL3 CYYR1 DOCK5 RPP25 CDH11 TAS2R16 PHYH RNF183 ZNF641 KRT40 RCN1 GPAT2 BPIFB2 GTF3C4 SLC1A3 TP73 TPRKB SPINK8 NPAS2 FERRY3 PSMB10 AUTS2 ZNF865
HNF4G ZNF648 SPATA25 PROX1 SLC25A35 OR56A3 MYH13 SRSF2 SULF2 COMMD2 STUM IL17RA ADAM30 SLC47A1 MYOD1 CNTNAP3 PLA1A HES1 OR56A4 SYNPO IRX1 TSPAN10 VSIG8 SCN3B IL20RA
MEIG1 TMEM119 TMEM38A LINGO2 ZW10 CCL25 SYT9 RAD51D ARL15 DDX19A CPNE5 FAM227A RGMA SPATA24 HK3 ANKRD1 KLF6 PPEF1 KIF2C FFAR3 CASP2 IL16 CCDC180 RBFOX2 GATA3
FOXP4 TNR SNRNP40 TMEM109 ADARB2 SCN7A BCAR3 SFXN3 LAMP3 TFAP2D FKRP GRIK5 PDCD1 MC3R SLC9A5 GPR142 MFGE8 GSX1 KRT8 TMEM64 GATA6 TMEM154 TOR3A PPP1R10 STON1
CXADR CSNK2A2 CDH9 SLC44A5 TGFB2 IYD SERP2 SEL1L3 PRG2 GARIN5B HDDC3 NLRC5 UHRF2 DNASE1L3 COL9A3 RAMP2 NADK TBC1D1 FEM1B MAP3K19 KAT8 MYO1H SLC9A2 CAPSL GRB7
TNFSF8 IER3IP1 KLF4 PRPH2 TTLL6 RNF215 P2RX2 GUCY1B1 FOXF2 TSPAN31 SEMA3G LURAP1 C2orf81 SLC13A2 CTSG C6orf15 PCDHGA7 ID2 SLC10A5 LRRC15 CLDN22 PDZD11 ZER1 SEC31B COL25A1
TXNDC2 HIPK2 CD36 TRMT1 RCVRN CGREF1 SLC39A1 CWC22 PHF13 DAO PKP4 OR14J1 OR2B11 HOOK1 NELL2 CXorf66 PKD1L3 ALPK3 UNK NAGS SNTA1 DNAL4 KDM6A TET2 OCIAD2
FBXO48 CELF4 MPZL3 RASL11A GSTM1 LDHA MDM4 MMP16 ASTN1 XPO1 TMEM47 ZDHHC23 RNF10 LRRN2 PDE7B ACOT4 HYAL1 CACNB3 MBD6 ABL2 RREB1 CCDC134 GPR153 RBM39 ID3
C12orf57 PTK2B SLCO4C1 CBLL1 AQR
